CHiP SOX2-18692474 (part 2 of 2)
Mus musculus, Enrichr library ESCAPE

Study: PMID:18692474
Set type: gene sets from embryonic stem cell studies: binding targets, perturbation responses, interactions and screen hits
Resource: http://www.maayanlab.net/ESCAPE/

Genes, continued:
Mcur1, Mdc1, Mdga1, Mdk, Mdm4, Mea1, Med1, Med14, Med17, Med18, Med23, Med25, Med26, Mef2b, Mef2d, Megf10, Megf9, Mei4, Meig1, Meis1, Mesd, Mesp2, Metap1d, Mettl15, Mettl16,
Mettl18, Mettl27, Mex3a, Mex3c, Mfap1a, Mfng, Mfsd6, Mgat3, Mgat4c, Mgat4f, Mgat5b, MGC117846, MGC99845, Mgrn1, Mib2, Midn, Mif, Miga1, Miip, Mix23, Mknk1, Mkrn1, Mlec, Mllt11, Mllt6,
Mlx, Mmachc, Mmel1, Mmp11, Mme, Mmp21, Mmp20, Mn1, Moap1, Mob3c, Mobp, Mocos, Mog, Mogat1, Mogs, Morc1, Morc2b, Morc3, Mov10, Mpdu1, Mphosph8, Mplkip, Mpnd, Mpzl1, Mras,
Mreg, Mrfap1, MRG1, Mrgpre, Mrm2, Mrpl24, Mrpl36, Mrpl38, Mrpl45, Mrpl51, Mrps10, Mrps12, Mrps18b, Mrps23, Mrps24, Mrps31, Mrtfa, Mrtfb, Ms4a10, Msantd4, Msh2, Msh5, Msh6, Msi1, Msl1,
Msln, Msmb, Msx1, Mt1, Mt2, Mtcl1, Mtf2, Mtfr1, Mthfr, Mtm1, Mtmr12, Mtmr9, Mtnap1, Mtnr1a, Mtrf1l, Mtss1, Mtus1, Mtus2, Muc1, Mup4, Musk, Mvb12a, Mvb12b, Mvd, Mxd3,
Mybl1, Mybl2, Mybph, Mycl, Mycn, Myd88, Myef2, Myh9, Mylpf, Myo18a, Myo1e, Myo1g, Myo5c, Myoz3, Myt1, Myt1l, Mzf1, Mzt1, N4bp2, N4bp3, Nacc2, Naif1, Naip5, NAME, Nampt,
Nanog, Nanos3, Napg, Naprt, Nars1, NAT6, Nat8f5, Nav1, Nav2, Nbr1, Ncam1, Ncapd2, Nceh1, Ncf2, Nckap5, Ncoa3, Ncoa5, Ncoa7, Ncor1, Ncor2, Ncs1, Ndc1, Ndor1, Ndrg4, Ndst1,
Ndufaf3, Ndufaf4, Ndufaf6, Ndufaf7, Ndufb11b, Ndufb4, Ndufb8, Ndufs6, Ndufv1, Ndufv2, Nectin2, Nectin3, Nedd4, Nedd4l, Nefl, Nefm, Nelfa, Nelfe, Nemf, Nes, Neurl1a, Neurl2, Neurod1, Neurog1, Neurog3,
Nf2, Nfasc, Nfat5, Nfatc2ip, Nfe2l2, Nfib, Nfkbia, Nfkbib, Nfyb, Nhlrc3, Nhsl1, Nhsl3, Nicn1, Nid2, Ninj1, Ninj2, Nkain4, Nkiras2, Nkx2-2, Nkx2-4, Nkx6-2, Nlrp9c, Nmd3, Nme1, Nmu,
Nnmt, Nnt, Noazfp, Noct, Nod1, Nodal, Myc, Arc, Nol6, Nol9, Nolc1, Nop58, Notch1, Notum, Npas3, Npc1, Nphs1, Nptx2, Npy1r, Nqo1, Nqo2, Nr0b1, Nr1h2, Nr1i3, Nr2c2ap, Nr2f6,
Tec, Nr5a2, Nr6a1, Nrarp, Nrbp2, Nrep, Nrip1, Nrsn1, Nrtn, Nsd2, Nsd3, Nsf, Nsl1, Nsmaf, Nt5c2, Nt5c3, Nt5dc2, Nt5dc3, Nt5e, Ntn1, Ntn3, Ntng1, Ntng2, Nuak2, Nubpl,
Nucks1, Nudcd2, Nudt1, Nudt13, Nudt21, Nudt4, Nufip2, Nup35, Nup88, Nusap1, Nutm2, Nvl, Nxn, Nxph1, Nxph3, Nxph4, Nxt1, Oacyl, Oas1g, Oas2, Oaz1, Ocel1, Odad3, Odad4, Ogfod1,
Ogt, Oip5, Olfml2a, Olfml2b, OLFR13, Onecut1, Ooep, Opn3, Or10ak16, Or10v5, Or13p3, Or13p4, Or13p5, Or13p8, Or14a260, Or1j11, Id3, Or2a52, Or2ab1, Or2ag15, Or2ag16, Or2bd2, Or2c1, Or2h2, Or4d10,
Or4k15b, Or4k6, Or5c1, Or5e1, Or5p69, Or5p78, Or5p79, Or5p81, Or5v1b, Or6c216, Or6f2, Or6s1, Or7a41, Or7e177, Or8b3, Or8b49, Or8b56, Or8d2, Or8d2b, Or8k27, Or8u8, Or8u9, Os9, Osbpl11, Osbpl3,
Osbpl6, Ostf1, Otop1, OTTMUSG00000002177, OTTMUSG00000005065, OTTMUSG00000010673, OTTMUSG00000016703, Otud7a, Otud7b, Otx2, Ovol2, Oxr1, Oxtr, P3h1, P3h3, P4ha3, P4hb, Pacs1, Pafah1b1, Pafah1b3, Pafah2, Pak1ip1, Pakap, Palm3, Palmd,
Pals2, Parp1, Parp14, Parp16, Parp6, Pask, Patz1, Pax6, Pbk, Pcbp3, Pcbp4, Pccb, Pcdhga1, Pcdhga12, Pcdhga2, Pcdhga3, Pcdhgb1, Pcdhgb8, Pcdhgc5, Pcgf5, Pcif1, Pcmtd1, Pcnx4, Pcolce2, Pcsk1n,
Pcyt1b, Pdcd7, Pdcl, Pdcl2, Pde12, Pde1a, Pde1b, Pde4c, Pde7a, Pde8a, Pdgfa, Pdgfc, Pdhb, Pdia4, Pdia6, Pdik1l, Pdk1, Pdlim1, Pdlim4, Pdpk1, Pdpn, Pds5a, Pdss1, Pdyn, Pdzd4,
Pdzd7, Pdzk1, Pecam1, Pef1, Peg10, Peg3, Peli3, Pelp1, Pepf, Per1, Per3, Pex11a, Pex11g, Pf4, Pfkfb4, Pfn1, Pgap6, Pgghg, Pgls, Pgm2l1, Phactr1, Phactr3, Phaf1, Phb1, Phc1,
Phf11d, Phf12, Phf13, Phf19, Phf20, Phf21a, Phf23, Phf3, Phf8l, Phip, Phkg2, Phlda2, Phox2b, Phtf2, Phyh, Pi16, Pias3, Pias4, Pif1, Pigv, Pigyl, Pih1d1, Pik3ip1, Pik3r2, Pim1,
Pim2, Pim3, Pin4, Pink1, Pinlyp, Pip4p1, Pip5k1a, Pipox, Pir, Pirt, Pitpnc1, Pitx2, Pitx3, Pkia, Pkm, Pkmyt1, Pkn2, Pknox1, Pla2g10, Pla2g12b, Pla2g1b, Pla2g3, Pla2g4e, Pla2g5, Pla2g6,
Platr26, Plaur, Plbd1, Plcd3, Plcd4, Plce1, Plcg2, Plcxd1, Pld3, Pld6, Plec, Plekha1, Plekha2, Plekha3, Plekha7, Plekhf2, Plekhg3, Plekhm1, Plet1, Plin3, Plk3, Plod1, Plpp1, Plpp3, Plscr1,
Plxdc1, Ccn3, Plxna2, Pmaip1, Pmpcb, Pmvk, Pnma2, Pnp, Pnpla1, Pnrc1, Poc1a, Podxl, Pofut2, Pold2, Poldip3, Polr1f, Polr2e, Polr2j, Polr2m, Polr3a, Polr3gl, Pomp, Pomt1, Popdc3, Porcn,
Pot1a, Pot1b, Pou2f3, Pou5f1, Ppcdc, Ppef2, Pphln1, Ppic, Ppih, Ppm1b, Ppm1e, Ppme1, Ppp1cc, Ppp1r10, Ppp1r14a, Ppp1r15b, Ppp1r16b, Ppp1r7, Ppp1r9a, Ppp2r2d, Pprc1, Ppt1, Prag1, Pramel6, Prap1,
Prcc, Prcp, Prdm10, Prdm14, Prdx2, Prdx6, Prelid1, Prep, Mbp, Prkag1, Prkar2a, Prkci, Prkcq, Prkcsh, Pkd2, Prkn, Rax, Prmt3, Prmt8, Prodh2, Proser1, Proz, Prpf18, Prph, Prps1,
Prps2, Prr11, Prr13, Prr19, Prrc2a, Prrc2b, Prrg4, Prrt3, Prss22, Prss33, Prss34, Prss3b, Prss41, Prss46, Prss48, Prss50, Prtg, Prxl2b, Psd3, Psip1, Psmd1, Psmd7, Psmd8, Psme3ip1, Ptbp2,
Ptcd1, Ptch2, Pten, Ptger2, Ptgfrn, Ptgis, Ptgr2, Ptgs1, Ptk2b, Ptk7, Ptma, Ptov1, Ptpn13, Ptpn18, Ptpn2, Ptpn6, Lars1, Ptprf, Ptprg, Ptprz1, Puf60, Pum1, Pura, Pvr, Qprt, Qrfpr,
Qrich1, Qtman, RAB1, Rab11b, Rab20, Rab24, Rab2b, Rab30, Rab38, Rab3ip, Rab42, Rab4a, Rab5b, Rab7, Rab8b, Rabgap1l, Rabgef1, Rabif, Racgap1, Rack1, Rad18, Rad23b, Rad51b, Radil, Raet1a,
Rag2, Rai1, Rai14, Ralb, Ralbp1, Ralgds, Rangap1, Rap1b, Rapgef5, Rarg, Rars1, Rasgrp1, Rasl10b, Rassf1, Rbak, Rbbp5, Rbbp7, Rbfox1, Rbfox2, Rbl2, Rbm14, Rbm34, Rbms2, Rbmxl1, Rbmxl2,
Rbpj, Rbpms2, Rcn1, Rcan2, Rcc1l, Rcc2, Rcl1, Rcor2, Rdh7, Rdx, Reep3, Reep5, Reg3g, Renbp, Rep15, Reps1, Rerg, Resf1, Rest, Retn, Rev3l, Rfc5, Rffl, Rfng, Rftn2,
Rfwd3, Rfx2, Rfx4, Rfx5, Rfxank, Rgma, Rgmb, Rgp1, Rgs14, Rgs6, Rgs9, Rhbdd2, Rhd, Rhoa, Rhob, Rhod, Rhof, Rhou, Rhpn2, Ric8b, Rigi, Riiad1, Rimklb, Riok2, Ripk3,
Ripply1, Rlim, Rmnd5b, Rnase11, Rnase12, Rnase4, Rnaseh2a, Rnaseh2b, Rnasel, Rnf10, Rnf112, Rnf115, Rnf125, Rnf13, Rnf138, Rnf167, Rnf180, Rnf182, Rnf207, Rnf220, Rnf225, Rnf32, Snurf, Rnf40, Ror1,
Rp2, Rpain, Rpap1, Rpe, Rpf2, Rpia, Rpl13a, Rpl18, Rpl21, Rpl22, Rpl23, Rpl27, Rpl28, Rpl29, Rpl3, Rpl37a, Rpp25, Rprm, Rps11, Rps14, Rps17, Rps18, Rps19, Rps21, Rps23,
Rps23rg1, Rps26, Rps27l, Rps3a1, Rps5, Rps7, Rps8, Rps9, Rragd, Rras, Rreb1, Rrm2, Rrn3, Rsbn1, Rtn3, Rtn4, Rtp4, Rttn, Runx1t1, Rusc2, Rxfp4, Rxra, Rybp, S100a1, S100a13,
S1pr2, S1pr3, Saa1, Saa2, Saa3, Sack1d, Sack1e, Sacs, Sall2, Sall3, Sall4, Samm50, Samtor, Sap30, Sars1, Sars2, Sash1, Satb1, Saxo6, Sbp, Sbsn, Scaf4, Scamp5, Scarb2, Scd1,
Scd4, Scgb1a1, Scgb3a1, Scgn, Schip1, Scn1a, Scn3a, Scn5a, Scnn1a, Scoc, Scyl1, Sdc4, Sdcbp2, Sdf2, Sdhc, Sdk1, Tdh, Sec24b, Selenok, Selenot, Sema3e, Sema4b, Sema6c, Senp1, Senp2,
Sepsecs, Serinc5, Serpina3h, Serpina3m, Serpinb1b, Spic, Serpinh1, Sertad2, Sesn2, Sesn3, Set, Setd1b, Setx, Sez6, Sf3b1, Sf3b5, Sfpq, Sfrp4, SFRS10, Sftpd, Sfxn1, Sgce, Sgk1, Sgms1, Sgms2,
Sgo2a, Spp1, Sh2b1, Sh2d4b, Sh3bp4, Sh3gl2, Shc1, Shc3, Shc4, She, Shf, Shkbp1, Shld2, Shroom3, SI, Siglecf, Sike1, Sil1, Sipa1l1, Sirpa, Sirt2, Six3, Six4, Ska2, Skap2,
Skic2, Skida1, Skil, Skor1, Skp2, Slc10a7, Slc12a2, Slc12a4, Slc12a7, Slc12a8, Slc12a9, Slc13a2, Slc15a1, Slc15a3, Slc15a4, Slc16a1, Slc16a11, Slc16a13, Slc16a2, Slc16a6, Slc1a3, Slc1a4, Slc1a5, Slc20a2, Slc22a7,
Slc23a2, Slc25a1, Slc25a11, Slc25a13, Slc25a20, Slc25a25, Slc25a26, Slc25a36, Slc25a4, Slc25a40, Slc25a44, Slc25a51, Slc25a53, Slc26a1, Slc26a9, Slc27a2, Slc29a1, Slc2a3, Slc2a8, Slc30a2, Slc34a1, Slc35b4, Slc35e3, Slc35f2, Slc37a1,
Slc37a4, Slc38a2, Slc38a4, Slc39a1, Slc39a14, Slc3a2, Slc41a2, Slc41a3, Slc43a1, Slc45a1, Slc45a4, Slc46a2, Slc46a3, Slc47a2, Slc4a11, Slc4a2, Slc4a8, Slc4a9, Slc5a1, Slc5a11, Slc68a1, Slc6a1, Slc6a15, Slc6a6, Slc6a7,
Slc6a8, Slc72a1, Slc7a12, Slc7a3, Slc7a4, Slc7a5, Slc7a7, Slc7a8, Slc9a1, Slc9a2, Slc9a8, Slc9a9, Slco2a1, Slco4a1, Slco4c1, Slco5a1, Slfn8, Slmap, Slx1b, Smad6, Smad7, Smarca2, Smarcad1, Smarcal1, Smarcd1,
Smchd1, Smco3, Smcr8, Smg7, Smim8, Smndc1, Smpdl3b, Smr3a, Sms, Smug1, Smyd2, Snai1, Snai3, Snapc3, Snrpa, Snrpg, Snrpn, Sntb2, Snu13, Snx1, Snx10, Snx11, Snx13, Snx20, Snx27,
Snx4, Snx9, Soat1, Socs2, Socs3, Socs7, Sod2, Son, Sorbs1, Sort1, Sox11, Sox13, Sox2, Sox21, Sox7, Sp3, Sp8, Sp9, Spaca5, Spag6, Spag9, Spata31, Spats1, Spdye4b, Spef1,
Speg, Sphk2, Spin1, Spint1, Spint4, Spire1, Spire2, Spmap1, Spns1, Spred1, Spred2, Sprr2b, Spry2, Spry4, Spsb1, Spsb2, Spsb4, Src, Srcin1, Srebf2, Srgap3, Srgn, Srp68, Srpk1, Srrm4,
Srrt, Srsf11, Srsf12, Srsf6, Srsf7, Ss18, Ssbp3, Ssr2, Sstr4, St3gal4, St6gal1, St7, St8sia1, St8sia2, Stac2, Stag1, Stam, Stambpl1, Stard8, Stat1, Stat3, Stat4, Steap2, Stk10, Stk35,
Stk38, Stk38l, Stk39, Stk4, Stk40, Stmn3, Stx3, Styxl2, Sugt1, Sulf1, Sulf2, Sult1a1, Sumo1, Sumo2, Sumo3, Sun1, Supt6, Susd2, Swt1, Syk, Syncrip, Syngr1, Syngr4, Synj2, Sypl2,
Syt3, Syt7, T, Taar5, Taar6, Taar8b, Taf12, Taf5l, Taf8, Tal2, Tanc1, Tapbp, Tapt1, Tas1r1, Tbc1d10b, Tbc1d13, Tbc1d14, Tbc1d24, Tbc1d25, Tbc1d31, Tbc1d9, Tbce, Tbl1x, Tbl1xr1, Tbx15,
Tbx4, Tbx6, Tbxas1, Tcaf1, Tcap, Tcea1, Tcea3, Tceal8, Tcerg1, Tcf20, Tcf25, Tcf3, Tcf4, Tcf7, Tcf7l2, Tcim, Tcl1, Tcp11, Tcta, Tdg, Tdp2, Tdrd12, Tdrd3, Tecpr2, Tedc1,
Teddm3, Tefm, Tek, Tektip1, Tenm4, Tesk2, Tesl2, Tex14, Tex2, Tex264, Tex9, Tfap2a, Tfap2c, Tfap2d, Tfb1m, Tfcp2l1, Tfdp2, Tfe3, Tfpi, Tgfbrap1, Tgif1, Tgif2, Tgm2, Thap2, Thbd,
Thbs2, Them4, Thra, Thyn1, Tial1, Ticam2, Ticrr, Tigar, Tigd2, Timcc, Timd4, Timm13, Timm21, Timp1, Timp4, Tlcd5, Tle1, Tle3, Tle4, Tle6, Tlk1, Tlnrd1, Tlr3, Tlr6, Tlx1,
Tm4sf1, Tm4sf20, Tm7sf2, Tm7sf3, Tm9sf3, Tm9sf4, Tma16, Tmbim1, Tmc5, Tmc7, Tmco6, Tmed1, Tmed10, Tmed4, Tmeff1, Tmem106a, Tmem107, Tmem11, Tmem125, Tmem135, Tmem139, Tmem140, Tmem143, Tmem145, Tmem154,
Tmem170, Tmem181a, Tmem184b, Tmem192, Tmem202, Tmem203, Tmem218, Tmem231, Tmem232, Tmem238, Tmem253, Tmem37, Tmem39a, Tmem40, Tmem41b, Tmem43, Tmem51, Tmem59l, Tmem60, Tmem63a, Tmem69, Tmem70, Tmem87b, Tmem91, Tmem98,
Tmod1, Tmod3, Tmprss12, Tmsb10, Tmub2, Tnfrsf13c, Tnfrsf18, Tnfrsf19, Tnfsf12, Tnfsfm13, Tnip1, Tnip3, Tnk1, Tnk2, Tnrc6b, Tnrc6c, Tns3, Tom1, Tom1l2, Tomm34, Tomm40, Tomm40l, Top2a, Top3a, Top3b,
Tor3a, Tox4, Tpd52, Tpgs1, Tpi1, Tpm1, Tpm3, Tpra1, Tprn, TPTE2, Tpx2, Traf3ip2, Traf7, Traip, Trak1, Trappc6a, Trem2, Trh, Trib2, Trib3, Trim13, Trim2, Trim24, Trim25, Trim26,
Trim28, Trim31, Trim34a, Trim36, Trim40, Trim44, Trim47, Trim62, Trim71, Trim8, Trip10, Trip6, Trmt1l, Trmt61a, Trp53, Trp53bp1, Trp53i11, Trp53inp1, Trp73, Trpd52l3, Trpm7, Tsacc, Tsc22d1, Tsen2, Tshz2,
Tspan11, Tspan17, Tspan32, Tspo2, Tssk3, Ttc1, Ttc12, Ttc23, Ttc39b, Ttc5, Ttc9b, Ttl, Ttn, Ttyh1, Tuba1b, Tubb2b, Tubb3, Tubb5, Tulp3, Tut1, Twf2, Twsg1, Txlng, Txndc12, Txnip,
Tyro3, U2af2, Uaca, Uba2, Uba3, Ubald2, Ubap2, Ubb, Ube2b, Ube2d3, Ube2e1, Ube2f, Ube2g2, Ube2k, Ube2o, Ube2r2, Ube4a, Ubl3, Ubl5, Ubr2, Ubr5, Ubr7, Ubxn2a, Ubxn8, Uck2,
Ufm1, Ugcg, Ugdh, Uggt1, Ugp2, Uhrf2, Ulk1, Unc45a, Unc5b, Ung, Unk, Upk1a, Upp1, Uqcr10, Uqcr11, Urah, Urgcp, Urm1, Urod, Use1, Usp1, Usp10, Usp14, Usp22, Usp28,
Usp29, Usp3, Usp33, Usp37, Usp39, Usp48, Usp5, Utf1, Utp4, Utrn, Uxs1, Vamp1, Vangl2, Vav3, Vcf1, Vcp, Vdac1, Vegfc, Vezf1, Vgll4, Vhl, Vim, Vit, Vkorc1, Vmn1r192,
Vmn1r211, Vmn2r-ps54, Vmn2r26, Vpreb1a, Vpreb3, Vps18, Vps28, Vps36, Vps50, Vps51, Vps52, Vrtn, Vta1, Wasf2, Wasf3, Washc1, Wbp1, Wbp11, Wbp1l, Wdr1, Wdr11, Wdr27, Wdr33, Wdr45b, Wdr47,
Wdr55, Wdr76, Wdr82, Wif1, Wls, Wnk1, Wnt5a, Wrap53, Wsb1, Wtap, Wwp1, X99384, Xkr5, Xpa, Xpo7, Xrcc1, Xrcc5, Xrn2, Yars2, Ybx1, Ydjc, Yes1, Yju2, Ypel2, Ypel3,
Ypel5, Ywhae, Ywhag, Ywhaq, Zbed3, Zbtb1, Zbtb12, Zbtb20, Zbtb21, Zbtb22, Zbtb32, Zbtb34, Zbtb37, Zbtb38, Zbtb40, Zbtb41, Zbtb43, Zbtb44, Zbtb45, Zbtb8a, Zc2hc1a, Zc3h11a, Zc3h3, Zc3h8, Zc3hav1,
Zc3hav1l, Zcchc7, Zcchc8, Zcchc9, Zcrb1, Zdhhc19, Zer1, Zfand1, Zfand5, Zfas1, Zfc3h1, Zfhx2, Zfhx3, Zfp1, Zfp1006, Zfp113, Zfp120, Zfp13, Zfp142, Zfp146, Zfp148, Zfp157, Zfp160, Zfp174, Zfp180,
Zfp182, Zfp217, Zfp219, Zfp26, Zfp260, Zfp27, Zfp280b, Zfp280c, Zfp296, Zfp317, Zfp35, Zfp36l1, Zfp36l2, Zfp41, Zfp42, Zfp428, Zfp444, Zfp46, Zfp462, Zfp523, Zfp526, Zfp532, Zfp536, Zfp553, Zfp566,
Zfp568, Zfp57, Zfp592, Zfp60, Zfp608, Zfp623, Zfp64, Zfp646, Zfp647, Zfp667, Zfp668, Zfp688, Zfp689, Zfp7, Zfp704, Zfp706, Zfp710, Zfp74, Zfp740, Zfp747l1, Zfp748, Zfp758, Zfp763, Zfp764l1, Zfp799,
Zfp819, Zfp82, Zfp866, Zfp869, Zfp93, Zfp944, Zfpl1, Zfr, Zfr2, Zfyve1, Zfyve26, Zic2, Zic5, Zik1, Zkscan1, Zkscan17, Zmat2, Zmat5, Zmym1, Zmym2, Zmynd10, Zmynd8, Znf41-ps, Znhit3, Zranb3,
Sp2, Zscan10, Zscan2, Zscan22, Zscan5b, Zswim1, Zw10, Zwint, Zyg11b
